Organism: Mus musculus
Source: MSigDB 2026.2.Mm, GO biological process

Members (6):
- Cad (carbamoyl-phosphate synthetase 2, aspartate transcarbamylase, and dihydroorotase)
- Cmpk1 (cytidine/uridine monophosphate kinase 1)
- Ctps1 (cytidine 5'-triphosphate synthase 1)
- Ctps2 (cytidine 5'-triphosphate synthase 2)
- Dhodh (dihydroorotate dehydrogenase)
- Umps (uridine monophosphate synthetase)

Gene list: GOBP__DE_NOVO_CTP_BIOSYNTHETIC_PROCESS
'de novo' CTP biosynthetic process
Exact source: GO:0044210
